Organism: Homo sapiens
Source: INOH, ConsensusPathDB

Genes (25):
- AARS1 (alanyl-tRNA synthetase 1)
- ABAT (4-aminobutyrate aminotransferase)
- ADSL (adenylosuccinate lyase)
- ADSS1 (adenylosuccinate synthase 1)
- ADSS2 (adenylosuccinate synthase 2)
- AGXT (alanine--glyoxylate aminotransferase)
- AGXT2 (alanine--glyoxylate aminotransferase 2)
- ASL (argininosuccinate lyase)
- ASNS (asparagine synthetase (glutamine-hydrolyzing))
- ASPA (aspartoacylase)
- ASS1 (argininosuccinate synthase 1)
- CAD (carbamoyl-phosphate synthetase 2, aspartate transcarbamylase, and dihydroorotase)
- DARS1 (aspartyl-tRNA synthetase 1)
- DDO (D-aspartate oxidase)
- GAD1 (glutamate decarboxylase 1)
- GAD2 (glutamate decarboxylase 2)
- GOT1 (glutamic-oxaloacetic transaminase 1)
- GOT2 (glutamic-oxaloacetic transaminase 2)
- GPT (glutamic--pyruvic transaminase)
- GPT2 (glutamic--pyruvic transaminase 2)
- NARS1 (asparaginyl-tRNA synthetase 1)
- PC (pyruvate carboxylase)
- PKLR (pyruvate kinase L/R)
- PKM (pyruvate kinase M1/2)
- UPB1 (beta-ureidopropionase 1)

Pathway: Alanine Aspartate Asparagine metabolism
